camera-type eye photoreceptor cell differentiation (GO:0060219)
Mus musculus, miEAA, GO Annotations indirect mature

microRNAs (8):
- mmu-let-7b-5p
- mmu-miR-122-5p
- mmu-miR-124-3p
- mmu-miR-3475-3p
- mmu-miR-34b-5p
- mmu-miR-5114
- mmu-miR-5133
- mmu-miR-9-5p
